Organism: Danio rerio
Source: Gene Ontology annotations
Aspect: biological process
Evidence codes: IBA biological aspect of ancestor

Genes annotated directly: involved in, IBA (5):
xkr6a xkr6b xkr8.1 xkr8.2 xkr8.4

GO term: phosphatidylserine exposure on apoptotic cell surface
A phospholipid scrambling process that results in the appearance of phosphatidylserine on the outer leaflet of the plasma membrane of an apoptotic cell, which acts as an 'eat-me' signal for engulfing cells. Phosphatidylserine is exposed on the apoptotic cell surface by a phospholipid scramblase activity.
Identifier: GO:0070782
Synonyms: externalization of phosphatidylserine
Parent terms: is a plasma membrane phospholipid scrambling; part of execution phase of apoptosis
